GO term: protein sumoylation
Species: Macaca mulatta
Database: Gene Ontology annotations
Description: The process in which a SUMO protein (small ubiquitin-related modifier) is conjugated to a target protein via an isopeptide bond between the carboxy-terminus of SUMO with an epsilon-amino group of a lysine residue of the target protein.
Identifier: GO:0016925
Synonyms: protein sumolation; small ubiquitin-related protein 1 conjugation; SUMO-protein conjugation; sumoylation
Parent terms: is a peptidyl-lysine modification; is a protein modification by small protein conjugation
Aspect: biological process
Evidence codes: IBA biological aspect of ancestor; IEA electronic annotation; ISS sequence or structural similarity

Genes annotated directly (5):
- CBX4 (chromobox 4): involved in, IBA
- LOC699185 (small ubiquitin-related modifier 5): involved in, IBA; IEA; ISS
- SUMO1 (small ubiquitin like modifier 1): involved in, IEA; IBA; ISS
- ZMIZ1 (zinc finger MIZ-type containing 1): involved in, IBA
- ZMIZ2 (zinc finger MIZ-type containing 2): involved in, IBA

Genes annotated directly: involved in, IEA (10):
- TRPM4 (transient receptor potential cation channel subfamily M member 4)
- NFATC2IP (nuclear factor of activated T cells 2 interacting protein)
- STX1A (syntaxin 1A)
- SUMO2 (small ubiquitin like modifier 2)
- RANGAP1 (Ran GTPase activating protein 1)
- PIAS3 (protein inhibitor of activated STAT 3)
- EGR2 (early growth response 2)
- RANBP2 (RAN binding protein 2)
- SENP1 (SUMO specific peptidase 1)
- SENP2 (SUMO specific peptidase 2)

Genes annotated directly: involved in, IEA; IBA (6):
- JPT1 (Jupiter microtubule associated homolog 1)
- PIAS1 (protein inhibitor of activated STAT 1)
- PIAS2 (protein inhibitor of activated STAT 2)
- PIAS4 (protein inhibitor of activated STAT 4)
- SAE1 (SUMO1 activating enzyme subunit 1)
- UBE2I (ubiquitin conjugating enzyme E2 I)

Genes annotated directly: involved in, IBA; IEA (8):
LOC712329, UBA2, TRIM28, NSMCE2, TOPORS, SUMO3, ZNF451, F6TMI7
